# ZNF503 (zinc finger protein 503)

Organism: Homo sapiens
Source: ChEA3 tissue library, breast
Content: genes co-expressed with the factor in samples of this tissue

Co-expressed genes (300):
FZD8, MRC2, CCDC8, EFNB1, SLC12A4, MGAT1, BMP1, SIRPA, DKK3, PCDHGC3, HAS3, KRT14, GPR153, TINAGL1, ADAMTS1, IGFL3, C22orf23, THSD1, HEPH, CALML3, ARSI, NXN, KRT6B, TENM2, BMP2,
LTBP2, MICALL1, CLSTN1, COL17A1, NEFM, KRT16, PKP1, MMP28, FAT2, FST, PLCH2, CHST3, KCTD11, SLC35F3, COL7A1, PLEKHM2, LGALS7, JAG1, CDH13, LPCAT2, CDH3, NCLN, KANK4, CPA4, KIAA0930,
PCDHGB7, ITGB4, TSHZ3, FN1, HTRA1, TPST1, C1QTNF12, CERS3, LGALS7B, KRT75, UCN2, TMBIM1, MCAM, SPHK1, SLC38A5, LAMB3, SERPINE2, NRG1, SNX33, ATOSB, NTM, MBD1, GPC1, GJB2, NAV1,
SH3PXD2A, KLHL21, KRT6C, CES2, SLC2A9, EHD2, LUZP1, LPAR3, EDNRA, ERF, LAMA1, SLC16A1, COL16A1, SEMA4B, CYP26B1, DSC3, NECTIN1, GALNT18, FKBP9, MAPKBP1, CCNA1, PAMR1, FURIN, MAP4, SDC1,
SLC38A7, LAMC2, DCBLD1, CTSV, GJA5, FKBP10, LRAT, SH2D5, DLL1, MMP14, HSPG2, NEFL, MMP10, HYAL2, TMEM256-PLSCR3, SFN, COL4A2, SPINK6, APP, NOTCH1, PCDHGA12, CAVIN1, ADAMTSL4, COL5A3, JAG2,
LAMA3, HTR7, FGF11, PLCD1, EXT2, KDSR, KIRREL1, TOLLIP, CDKN2B, DIPK1A, ARHGEF4, CLCA4, SLC2A1, TP63, SLC6A11, CARD10, CLCA2, XYLT1, SLC6A15, B3GNT8, CWH43, ITGA6, GJB5, CSNK1E, AREG,
CTIF, AHDC1, COL18A1, LRRC8A, GJA1, FLRT3, SOX15, RASSF10, PLA2G4A, C1orf74, SLC39A13, RAET1G, FNDC4, DUSP7, MIER2, IFNWP19, ADTRP, LIMA1, KRT17, PTPRZ1, CALD1, CARD18, PLEKHG3, KRABD3, SEMA3F,
MAP3K6, RAB7B, SDF4, SDK2, EOGT, MFAP5, SCN4B, FOLR3, CSPG4, CKAP4, LAMP1, MICAL2, ARRDC4, DGCR2, PLD3, IL4R, SKI, ATP1B3, PAQR7, IFNE, HEPHL1, SMTN, MARK4, TSLP, GNAI1,
MEGF8, CDHR1, TRIM29, FBXO2, NSG1, LRRC41, ZBTB47, PTGFRN, DENND2B, CLDN19, ADAM23, MN1, TLE4, GALNT2, BRINP1, SH3BP1, ACTN1, MOB3B, ENTPD3, KRT6A, PTHLH, WDR81, DZIP1, PLEKHM1, ZYX,
CYB5R3, TMEM98, PI4K2A, NUDT11, FBLIM1, CHPF2, IL1RAP, OLFM2, PRNP, CLMP, CNOT12, MAPK7, FABP5, B3GNT9, TLCD3A, LYSMD4, PGF, KRT5, NCS1, PARD6G, CNTN3, ENG, ATP10D, SH3GL1, WLS,
DUOX1, PLOD1, RRBP1, DYSF, FHOD3, TUBB6, PNMA8A, CHPF, PLTP, RTKN, PAM, IVL, KIF7, SORBS3, EFNB2, SH3TC1, IGFBP6, PCBP4, ABHD6, HOXA1, CIC, IFNK, CEP170B, TTYH3, LARP6,
CTSC, MCC, GAS6, MSMO1, SERPINB5, NIPAL4, RASSF6, RNF217, ARHGEF40, ACVR1, BICD2, CLIP2, DAB2IP, PRSS12, SERINC2, BNC1, FAP, PTDSS2, FERMT1, CYGB, C8orf58, ADARB1, FSCN1, DUOXA1, STIM2
